# PMC7176434-aax9856 Table S9.xlsx-up - CT00C-feature

Organism: Homo sapiens
Source: Enrichr library Rummagene signatures
Set type: gene sets mined from supplementary tables of open-access papers
Resource: https://rummagene.com/

Labelled up (1620):
LY86, NCBP2AS2, BST1, NAPG, GNA15, NCF1, ASAP1, TMEM140, TNFRSF10A, ANP32E, SIAH1, OAS2, NRG1, PARP14, NMD3, SETSIP, CDC42, EZH2, LITAF, AKAP8, PRPS2, EIF4H, TACC2, SLC18B1, MILR1,
CTNNA1, ZNRD2, APOL2, CNEP1R1, WDFY1, PSMB6, CDADC1, FOLR2, MFSD2B, PGAP1, IFI30, DBF4, ZBTB43, PEPD, CARD19, ZBTB37, WASF1, DUSP2, NFAT5, FFAR2, PLAA, ATP6AP2, TFPT, AIM2, FCGR2A,
MUC1, ACADVL, GAS6, CHMP4B, RBM7, HIVEP3, PARP3, CSF3R, GPR84, CGRRF1, CBX6, ALDH1A1, WIPI2, ATOX1, LGALS9B, COX7B, RNF19A, EMB, MACROH2A1, VCPIP1, MT-ND1, MAPK6, THUMPD2, VIM, FZD3,
PTK7, TFRC, PHACTR2, QSOX1, WAC, NUFIP2, ZDHHC7, GOLM1, MYL12B, BZW1, PPP4C, ATXN7, GZF1, MKRN4P, EIF1AD, ARHGAP8, SPATS2, STAT1, RAB11FIP4, ADAM9, MX2, LILRB1, LACTB, ETV3, PDE4D,
UBE2L6, DNAJC25, SPTY2D1, EMP3, TMEM70, RAB7A, CD82, TACC1, SAMD8, MIIP, IL2RG, RBBP6, CD274, RHOH, DHX58, RANBP6, DSC2, RTN3, MAFG, CAPN2, LILRA4, FCGR1BP, PET100, BAX, TNIP1,
ID2, NFIL3, ARL8A, ELL, ZCCHC2, IGSF6, RRAD, ADAMTSL4, ATF6B, LILRB5, YPEL5, LRRC37A2, ATL2, MRPL28, HRH2, KCTD20, DBI, TOM1, PLP2, BRPF1, TSSC4, GON4L, MT2A, WHAMM, SLC20A1,
MIER3, ASGR2, ANXA7, F8A1, BCL7B, LDLR, COX6C, IRF2BP2, IGFALS, CHD1, NCF1B, DYSF, ZNG1B, CR1, RABAC1, TRIM25, LRRC37B, ATP6V1G1, PATL1, CDK9, SRP14, ZNF639, SF3B4, IRF1, PLD1,
HAPLN3, MYO1F, MGST1, PRDM1, OAS1, MVB12B, IL10, SNIP1, SLC7A5, PAIP1, CCNY, VPS37D, HMGB1, SURF4, CPSF4, PTMA, DEFB1, CD44, TRIOBP, SAP18, USP18, CLK1, MAP3K7CL, CDA, SNRPA1,
SLC25A36, SZRD1, SUMO1, FOSL1, NT5C3A, NCMAP, LY6E, VCAN, ZBTB21, NR1D1, MPP1, FKBP1B, LAMP1, GPR35, SPATA13, PHF21A, MATR3, PRR13, TMEM183A, GNB4, RCOR1, GRN, PTPRJ, PLA2G7, SLC2A3,
HLA-DQB1, CSRNP1, BHLHE40, TCF4, ATP13A3, MCPH1, TCIRG1, IFT57, PTX3, CTSZ, LUZP1, NTNG2, PLEKHF2, MSL2, CCDC186, TMEM123, CALR, CIRSR, SIN3A, ATXN1L, HMGA1, TBCC, TUBA1C, SLC2A1, NAB2,
SNRNP70, ZCRB1, YTHDF1, ETS2, CYFIP1, CHD2, PSMD8, GPR183, TRIM6, NCOA1, IL1B, ETF1, AREL1, CRTAP, PPARG, MPEG1, FUOM, BMPR1A, GADD45B, SLC30A1, PFKP, VRK2, ANKRD22, ARPC2, HDGF,
SOD2, CINP, F8A3, ACTN1, VEGFA, SERTAD2, CDS2, SMAD3, RAMAC, RAB27A, PEX19, METTL9, ZNG1C, AGAP3, CTSD, C1D, C2, ZNF503, FCGR1A, CD63, AKAP8L, CLCF1, STAT2, ANKHD1-EIF4EBP3, DNAJB6,
UTF1, MEF2D, SPACDR, TLE1, UBE2F, ASAP2, SELENOK, ZFPL1, ARHGAP26, EAF1, ENO1, SOWAHC, STEAP4, CAMTA1, CD80, GNG5, ADRM1, ONECUT3, ATAD2, IFIH1, ZBTB18, RBM5, HNRNPH3, PPP1R15B, ARF4,
EIF4E3, PPP1R2P1, SIGLEC14, RAB32, TEX44, FASTKD5, CTNNB1, ISG15, RLF, PHF11, SAMD4A, CPEB4, CMPK2, DUSP10, CHST11, H2AJ, PSMD6, TRIM7, GPCPD1, NUP153, PPP1R2B, SLC22A4, B2M, FUCA2, DENND1A,
CYB5R2, PGAM4, PPP1R18, ZC3H12A, CLP1, TLR1, USP4, IFI27L2, PDIA3, RBMS1, HTT, TTF2, ATF5, RNF149, EREG, GLUL, ABTB2, PAM16, SET, SQOR, HINT1, THAP12, NDUFB7, EIF5AL1, LILRA6,
ZNF598, COPE, SMIM13, UROD, TMED2, TET3, STAT3, UBE2E1, AKIRIN1, CMTR1, HMGXB4, ATF4, ULK1, PPT1, SBNO2, ATP1B2, NFKBIA, MAPK3, CHMP4BP1, FOXN3, BLOC1S6, BLVRB, FBXL12, CTIF, ERP44,
PAIP2, VPS9D1, CYRIB, OTOF, MOB4, SIGLEC1, SCCPDH, ADAM8, KCTD14, CXCL10, TMEM167B, APOL6, DCTN4, POU2F1, CAST, SRSF2, ZFX, NRROS, USP38, PSPC1, TBL1Y, ZBTB34, UBE2D1, STARD10, MIEF1,
PARP9, NCF4, HNRNPC, NECAP1, ANXA2P2, CCDC71L, KIN, TLE3, ZNG1F, IFI44L, ALDH2, MAP2K7, AKT1, RNF10, SOCS5, DDA1, F5, IFITM2, HSH2D, FBXO6, SF1, GM2A, ACP3, SLC25A37, SNRPB,
CD2AP, MRPL44, ST3GAL2, SLC2A14, APLP2, NIBAN2, ARID3B, RHOU, ZSCAN25, PF4V1, SOCS3, LGALS2, SLC39A8, GRK2, SEC61B, RBM48, IL27, PHF1, IKZF5, OASL, PRDX6, TBXA2R, USP42, RTCB, PSMB3,
RNASE2, MCEMP1, ITGB2, PIP4P1, PTGS2, VAMP5, DNAJC2, ARRDC4, ICOSLG, TREM1, COPS2, IFI27L1, TP53BP2, MAPKAPK2, GBP5, LASP1, FBRS, LSM12, KLHL20, CCNL1, SIGLECL1, TMBIM6, EIF2AK2, RAP1A, SHLD3,
PAXX, LRRC37A, GMPR, ZFAND2A, RHOA, LRRK2, DUSP3, RSF1, RASA4, TOX4, HOXB2, WIPF2, RNF19B, DNAJC15, KCNQ1, DDX20, GSN, BICRA, CD40, PLSCR1, ZDHHC11B, KANSL2, HESX1, G0S2, RICTOR,
TPP2, TOR3A, GLIPR2, PTP4A2, SIK1, SGSH, TMEM88, PI4K2A, CES1P1, CXXC5, PNPT1, BNIP1, TMSB4X, SLC25A28, BNIP3L, BNIP2, TMEM219, RNF157, CTNNBL1, DNAJC25-GNG10, LAMP5, IFIT1B, NEMF, CCNK, DCTN6,
TMEM176A, DPYD, SOCS6, TUBA1A, MTHFR, REXO1, RABGGTB, TNFRSF9, FCER1G, APBB2, QKI, ELF4, NRN1, CDC40, F3, NXT1, LPP, OAS3, HNRNPCL1, TFEC, RNF24, ZNF136, S100A8, RAB5C, LILRB2,
SEPTIN4, CD7, EIF5A, STX8, IGF2BP3, ATP6V0D1, TMEM205, WARS1, COG3, DMXL2, ID3, FNDC3B, PSMB2, DPP9, PRKCB, AUP1, TBK1, VAV3, CLASRP, BMPR2, ARPC3, IL10RA, PGS1, PSMB10, SPG21,
SELENOI, NARF, UBE2J1, CMTM6, GSTT1, PLEKHO1, MARCKS, SRRM2, OSM, FCN1, F11R, RAP2B, MICU1, MYO10, HSBP1L1, EMC3, EMILIN2, SPRY2, HNRNPU, SEMA4A, SUZ12, RHEB, HSPA5, ELK3, IFIT1,
PTS, EP300, HADHB, MAD2L1BP, LSM3, AP1G1, TNFRSF12A, FHIP2A, PPP1R16B, ARSB, ARF3, TMEM126A, GNA13, CREBRF, LYN, PROSER2, BMAL1, HSF2, TMEM121B, UQCRFS1, PNPLA2, BRD7, RNF139, PTPRU, NID1,
EHD4, EML4, CHCHD7, PLPP7, PPTC7, IRF7, H3-3A, PTGER2, MCFD2, BCL2A1, MGAT4A, KDM3A, CDCA4, GOLM2, GNE, EPG5, ZNF326, RSAD2, ATF7IP2, PF4, TMEM158, ANXA5, ACSL1, ALDH1L1, H1-10,
RBP7, HBEGF, POMP, S100A10, SMIM10L1, BACH1, NFKBIE, IGFBP2, SLC71A1, YWHAB, BMAL2, GABARAPL1, USP49, SCAND1, TIFA, PER1, SGK1, JMJD6, TNFSF13B, B4GALT5, ZNF574, FZR1, MIPOL1, JARID2, HOMER3,
LGALS3, MTSS2, CLEC7A, THBS1, CMPK1, LLPH, RNPS1, RETN, VWC2, COX5B, CISH, BID, PSMB1, SHTN1, PML, MAPK13, MNT, LRRC37A3, DDX21, RGCC, KTI12, SEC61G, ROMO1, CLU, LILRA3,
TMEM176B, RNF114, KRTCAP2, HSP90B2P, AP3S1, HIF1A, TYMP, POLR1F, IK, PLSCR4, RTF1, MAFB, PLAAT3, LRRC4, PNKD, NFKBID, CPD, UBE2M, WDR45B, ADAR, WDR43, ACAP1, KDM2A, DYNLT1, B3GNT2,
RFX2, POLR2M, PRPF3, AGTRAP, PAPOLA, ZNF267, SRP19, ATP6V1F, MAK, PTGES, FUT4, F12, AGRN, LY96, GFI1, SLC38A6, CHCHD2, GBP3, MIF, BAG3, RNF7, PTP4A1, UBTD1, KDM7A, TRMT1,
IFITM1, PARP12, BEX2, AFF4, ANKRD10, IGFBP7, APP, RAB20, FEM1C, MX1, TMED4, KHSRP, IFI44, NLRC5, ZC3H15, CYBA, SQSTM1, PIM2, PDLIM7, HSP90B1, KLF10, SAMSN1, BASP1, ZNF414, MAPRE1,
RFLNB, SRF, TBC1D2B, KLF11, WLS, HNRNPR, SREK1, RAB11FIP5, LRPAP1, HLA-DQB2, TPD52L2, NDUFAF5, SHFL, GRPEL1, PEDS1-UBE2V1, ATP13A1, VSIG10, VTI1B, DYNLRB1, NAMPT, FLOT1, FOSL2, CD300E, PRELID1, SYK,
ANKRD49, PIM3, UIMC1, SUPV3L1, STX1A, RAB1A, PPP1R2, ZDHHC11, CCR1, MARK4, BCL6, DDX6, NDUFA12, MSRB3, RTN4, PPP2CA, EIF2AK1, RELT, ANKRD9, PDK1, IL15RA, KAT7, TARM1, KLHDC7B, PTPRE,
ZNF317, XAF1, CDK14, PPP1R15A, SPATA33, PGAM1, KLHL11, CBLL2, PKM, HPS1, SELL, UGCG, SLCO3A1, SDE2, ASIC3, SERPING1, TNFRSF10C, YY1AP1, GTPBP1, NIBAN1, MKRN1, NUCB1, UBA2, TMEM183BP, CLIC1,
NUCB2, ADCY3, RELA, PSMB8, ATP5IF1, IL1RN, ENSA, TRAF3, KLHL15, WBP11, DAZAP2, SP100, SH3KBP1, MED6, SELENOW, ZBTB24, ADGRG3, TXN, NRDC, ARMC9, ZNF394, TAPBP, YARS1, STAC3, PLIN3,
FUS, ARPC5L, PRRG3, GBP2, VSIG10L, HPR, OPTN, UBE2D3, CTSH, TIGAR, KMT5A, STK17B, CDKN1A, GMEB2, GNG5B, CD14, SMOX, IMPA2, SBDS, ZBTB2, ELOC, TIPARP, PSME1, HPSE, ATG13,
SSB, SP110, SHISA5, PGRMC1, MASTL, NRIP1, CPNE2, STX11, MMP25, SAT2, ST14, CYSTM1, IRF9, CALM3, PSMB9, GTPBP4, USB1, SUPT4H1, EPHB2, FAM209B, BORCS7, SHKBP1, ILKAP, SMAD7, TAF9,
SIGLEC24P, BCLAF1, SEL1L, MCUB, GADD45GIP1, MIOX, ING1, UFD1, NFKBIB, CASZ1, THBD, ZBP1, ETFB, NDUFS5, IFIT3, CLMN, PNISR, IGLL5, NKX3-1, GTF2B, BLTP3B, CTSA, LCP1, COQ10B, RAC1,
PYGL, MAGOH, NFKB2, HBP1, LYZ, KCTD2, GGNBP2, CFL1, IFT20, UBALD2, SMARCD3, MTDH, SPAG9, LRG1, SIL1, CDKN2D, EDEM1, CGAS, RBMS2, SFT2D2, USP6NL, HLA-DMA, KLHL24, ITGAM, CAPG,
LRRC59, FAM209A, SNF8, RAD23A, B4GALT1, ACTB, ADAM19, HMGN2, TENT4A, GPR141, BAG5, PSMA3, ARID4A, UVRAG, PADI4, LGALS3BP, ARID4B, USP15, RLIM, DNAJC10, NR1D2, IFITM3, SPATS2L, MYL9, LAMP2,
NET1, PPIL4, SDF4, CMIP, PHF5A, UBASH3A, PLAU, ZNF185, BST2, CCIN, OSGIN2, PLAC8, TIMP1, OS9, GMDS, SCPEP1, FERMT3, BRI3, ANXA3, SLC3A2, MCL1, LAPTM4A, PLK3, IFI35, ILRUN,
FTH1, ZDHHC3, ISG20, SLC38A5, CCDC59, GNL2, DNAJC3, PIGA, SKP1, HLA-DRB1, SLAMF7, TMED9, CLIC4, RIPK2, CAMK4, PRDM2, KLF13, ARRB2, MT1X, SH3GL1, DEK, CHMP2A, ASB1, UBAP1, TPM3,
RAMACL, CATSPERE, ID1, AQP9, BCL3, LGALS8, PELI2, GPR27, ATP10A, USPL1, BIN1, SRGN, INSL3, CD83, MED26, EPC1, NAIP, FAM120A, TAF13, EIF4G2, TRPV4, RNF213, PSME2, HNRNPM, GBP1,
NEK6, GATAD2A, TNFRSF10B, PTPN2, HLX, FPR1, NFIX, ARID5B, XRN2, CKAP4, OR52R1, RAD23B, STX3, DERL1, NR1H2, SDHB, JTB, BAG4, NRM, ATXN2L, OAF, P2RY2, ARHGDIA, RERE, CES1,
RUFY4, TMEM59, SERTAD3, DHX9, UBE2L3, ARF1, CCDC69, NFIC, GTF3C6, PEDS1, HLA-DRB3, TFAM, PPP6C, RGL1, EWSR1, FLVCR2, HNRNPDL, DNAJB11, SUSD6, GAPDH, TAPBPL, IL4I1, TBL1X, ERO1A, PELI1,
PROK2, STARD3NL, TMEM147, ALOX5AP, ANG, DUSP6, MIDEAS, PSMC1, SYMPK, JAK3, DACT3, MYL12A, LOXL1, TENT4B, PABPN1, SAMD4B, BIN3, ALOX5, MYO9B, PPBP, PCBP1, CLEC4D, COIL, FBXW7, KLF16,
IL17RC, PDE4B, S100A9, IL4R, CD38, DMTN, MYL6, LILRA1, DNASE2, GSTO1, ZNG1E, SERF2, HCFC1, TMEM50A, KIAA1958, IRAK2, GAB4, YY1, LPGAT1, UQCRFS1P1, ITM2B, PSMD7, ZNF791, PSMA7, TENT5A,
GNA11, RNASE1, PYURF, SCYL1, WDR48, IER5, YOD1, HSP90AA1, MAFF, TSC22D2, KLHL5, ELF2, AKIRIN2, MAP3K8, GRAMD4, SF3B6, SPPL2A, ARF6, RASSF5, PBX4, ADARB1, ANXA6, TRIB2, IER3, PLEK,
MAN2B1, ZBTB1, KARS1, PRKCA, REL, GAB2, VASP, U2AF1, TRMT6, COL27A1, PPIF, SNAI3, PSMA6, BATF2, TREX1, CARD14, TAP1, ZC3H7B, HP, F8A2, EAPP, CXCL1, NAPA, SRI, PIM1,
MXD1, SLC51A, CFL2, NINJ1, NUB1, GPATCH2L, BIRC3, IFNGR2, S100A4, CSF2RB, ZBTB5, SPATA2, DNTTIP2, TNFRSF10D, PLAUR, RIOK3, SIGLEC5, UBXN6, YIPF1, FMNL1, PDIA5, CEBPB, ELOA, PPP1R3B, FOLR3,
TXNIP, GNAI2, SREBF2, N4BP2L1, LMTK2, TRIB1, SCAPER, TRA2A, MKNK1, LILRA2, KLF3, CYLD, EDEM2, BTG3, ZFP36L1, USP41P, EFHD2, SLC9D1, RGS2, CPEB2, MAN1A1, MARCO, RELB, ANXA2, AP1S2,
SSBP1, CUL1, HSD3B7, DDX39A, EHD1, RBM39, H3-5, H2AC8, GRINA, SUMO3, OR2B2, LAMTOR1, PDZD8, JUP, CR1L, SLC11A2, NUAK2, GABARAPL3, REC8, CREB5, ZNF385A, BLVRA, KREMEN1, DYNLL2, FCN2,
ZNF668, ANKDD1A, TENM1, PIK3CG, RAB13, CHSY1, CWC25, PRC1, HNRNPA3, ZC3H7A, TPM4, CHD4, BMF, NPL, EDN2, TOR1B, MAD2L2, TMEM170B, GCH1, CYP27A1, MGST3, LIMK2, SCO2, PRDX5, CAMK2D,
NEXN, ZBTB7A, HNRNPL, HSD17B13, MRPS15, RASGEF1B, MAP1S, GPX1, HNRNPK, OGFRL1, NCF1C, PHC3, PSMD11, NHLRC2, S1PR2, CDC42EP4, PPA1, AGTPBP1, PRNP, MVP, KRR1, NDUFB9, PRRG4, CREG1, RNF181,
USP3, PSAP, TXNDC11, SMURF1, BEX1, DUSP12, SH3BGRL3, KIF3A, STOM, KCNK7, IFIT2, BAZ2A, IFI27, CD36, RIT1, MCTP2, SELENOT, HSP90AA4P, DNAJC7, MS4A6E, ATF3, PFKFB3, CD46, RBMX, ZNF516,
PRCP, IGLL1, MIDN, HLA-DOB, ZBTB10, HLA-DRB4, BTG2, ZNF670, SERPINA1, PRRC2A, HNRNPCL2, ABHD13, TAP2, MFSD2A, QPCT, ITPRIP, HNRNPH2, FBXO33, CHCHD2P9, STXBP2, ANKHD1, MALT1, INAFM1, TWF1, SP3,
YBX3, ALAS1, TRAF6, ADNP2, LGALS9, SMAD6, GLT1D1, TNFAIP3, E2F2, HLA-DRB5, TMED10, CHMP2B, RBM25, CD59, MED9, CLEC10A, CDK11A, HEBP2, ZNG1A, AHCTF1, CDK11B, UPP1, PEA15, F13A1, PRKD3,
MDK, APOL1, CD55, SAR1A, PRXL2C, THOC7, HIC1, PRKAG2, MAP7D1, PTPN7, BUD31, DAZAP1, TXNDC12, NRAS, PSTPIP2, GBP7, CYBB, ARL5B, SIRPA, NLRP3, XBP1, ETV6, KLF7, RPF1, ZC3HAV1,
ITPRID2, TMEM220, NMI, ZNF124, HEBP1, CPVL, NECTIN2, SPHK1, UBE2L5, CCL2, ZNF7, KBTBD2, PADI2, CSTA, ZNF319, VOPP1, YRDC, S100A6, SLC35B1, ZNF207, GCNT2, CD69, GDPD5, B3GNT5, ZNF787,
SDC4, FIG4, GRB2, TAGAP, GTPBP2, CARM1, SMCHD1, GGA1, ERAP1, SUPT5H, TSPAN17, MS4A6A, CRBN, CNPY3, ORAI2, SUB1, KIF13A, FGL2, CSF1, LGALS1, ZNF281, SAV1, TTC39C, LDHA, NADSYN1,
SBF2, TNK2, XKR8, ADPGK, HELZ2, YTHDF2, OTUD1, CKLF, ARPC5, NCSTN, SDCBP, TADA2B, LMNB1, PLBD1, FCGRT, LRRC8A, ICAM1, RNF11, HAMP, FAM8A1, SCN1B, GINM1, GBP4, GSAP, TICAM1,
BCL2L11, ATP5PD, CHD7, DENND3, RSRC2, VAMP2, ZNFX1, TPP1, TRIM13, RUNX1, CRTC3, USP30, ARID5A, S100A11, ANPEP, TCN2, BSG, RNASE3, PDCD1LG2, ALYREF, CXCL3, SETD1B, RASA4B, H2AC4, IRF2BPL,
DCP1A, IFFO2, FBXO9, SNN, TALDO1, ADM, FURIN, MED10, DDAH2, SRRM1, CNBP, TSPO, LAP3, ZFP36, IKBKE, RBM44, CDC42EP3, YKT6, HNRNPCL4, MAPK1IP1L, EPHB1, FAM117A, MAFK, RBM42, YTHDC1,
RNF130, KDM6A, LONRF3, LGALS9C, TAMALIN, CD74, RALGDS, ZNF24, P4HB, PXN, EPSTI1, FANCI, CWC15, HEXB, OAZ1, RPS6KC1, NGDN, CXCL2, BCCIP, CBLL1

Study: PMC7176434
